pharyngeal arch cartilage
Danio rerio, FishEnrichr library Phenotype GeneRIF

Set type: genes linked to the term through PubMed papers that mention both

Genes (13):
- 192346
- fbln7 (fibulin 7)
- fgf3 (fibroblast growth factor 3)
- fras1 (Fraser extracellular matrix complex subunit 1)
- gcm2 (GCM transcription factor 2)
- gpc4 (glypican 4)
- itga8 (integrin subunit alpha 8)
- myf5 (myogenic factor 5)
- pth1a (parathyroid hormone 1a)
- ptk2ab (protein tyrosine kinase 2ab)
- tmem87b (transmembrane protein 87B)
- wdr43 (WD repeat domain 43)
- wnt5b (wingless-type MMTV integration site family, member 5b)
